O97468 (part 2 of 2)
Drosophila melanogaster, GTRD 18.06

Method: at least one ChIP-seq meta-cluster of the factor in the promoter, -1000 to +100 bp from the transcription start site

Bound genes, continued:
l(2)k10201, l(2)SH0834, l(3)04053, l(3)05822, l(3)07882, l(3)72Dn, l(3)72Dp, l(3)73Ah, l(3)L1231, l(3)neo38, l(3)psg2, L2HGDH, La, lab, Lac, lace, Lam, lama, Lamtor4, LanA, LanB1, LanB2, lap, Lar, larp,
Lasp, lawc, lbe, lbk, lbl, lbm, LBR, Lcp2, Lcp9, ldd, Ldh, Leash, lectin-22C, lectin-28C, lectin-37Da, Lerp, Letm1, LeuRS-m, lic, lig, lilli, Lim1, lin, Lint-1, Lip2,
Lip4, Liprin-alpha, Liprin-beta, Liprin-gamma, Lipt1, Lipt2, Lk6, Lkb1, lmgA, lmgB, Lmpt, lncRNA:CR13130, lncRNA:CR14310, lncRNA:CR15061, lncRNA:CR30055, lncRNA:CR31044, lncRNA:CR31781, lncRNA:CR32027, lncRNA:CR32111, lncRNA:CR32218, lncRNA:CR32773, lncRNA:CR33963, lncRNA:CR33987, lncRNA:CR34044, lncRNA:CR34335,
lncRNA:CR42549, lncRNA:CR42651, lncRNA:CR42719, lncRNA:CR42746, lncRNA:CR42755, lncRNA:CR42858, lncRNA:CR42861, lncRNA:CR42862, lncRNA:CR42874, lncRNA:CR43130, lncRNA:CR43144, lncRNA:CR43166, lncRNA:CR43258, lncRNA:CR43264, lncRNA:CR43314, lncRNA:CR43337, lncRNA:CR43356, lncRNA:CR43423, lncRNA:CR43424, lncRNA:CR43431, lncRNA:CR43451, lncRNA:CR43459, lncRNA:CR43461, lncRNA:CR43493, lncRNA:CR43498,
lncRNA:CR43626, lncRNA:CR43644, lncRNA:CR43650, lncRNA:CR43651, lncRNA:CR43654, lncRNA:CR43685, lncRNA:CR43686, lncRNA:CR43704, lncRNA:CR43717, lncRNA:CR43764, lncRNA:CR43765, lncRNA:CR43830, lncRNA:CR43837, lncRNA:CR43857, lncRNA:CR43858, lncRNA:CR43883, lncRNA:CR43892, lncRNA:CR43899, lncRNA:CR43900, lncRNA:CR43907, lncRNA:CR43914, lncRNA:CR43918, lncRNA:CR43929, lncRNA:CR43945, lncRNA:CR43958,
lncRNA:CR43969, lncRNA:CR43970, lncRNA:CR43985, lncRNA:CR43988, lncRNA:CR43989, lncRNA:CR43995, lncRNA:CR44024, lncRNA:CR44032, lncRNA:CR44034, lncRNA:CR44056, lncRNA:CR44068, lncRNA:CR44078, lncRNA:CR44084, lncRNA:CR44092, lncRNA:CR44096, lncRNA:CR44103, lncRNA:CR44126, lncRNA:CR44145, lncRNA:CR44146, lncRNA:CR44149, lncRNA:CR44172, lncRNA:CR44178, lncRNA:CR44196, lncRNA:CR44204, lncRNA:CR44206,
lncRNA:CR44209, lncRNA:CR44216, lncRNA:CR44218, lncRNA:CR44269, lncRNA:CR44294, lncRNA:CR44295, lncRNA:CR44299, lncRNA:CR44305, lncRNA:CR44307, lncRNA:CR44316, lncRNA:CR44318, lncRNA:CR44331, lncRNA:CR44334, lncRNA:CR44337, lncRNA:CR44339, lncRNA:CR44363, lncRNA:CR44366, lncRNA:CR44379, lncRNA:CR44392, lncRNA:CR44421, lncRNA:CR44444, lncRNA:CR44458, lncRNA:CR44463, lncRNA:CR44489, lncRNA:CR44496,
lncRNA:CR44499, lncRNA:CR44502, lncRNA:CR44522, lncRNA:CR44524, lncRNA:CR44526, lncRNA:CR44531, lncRNA:CR44549, lncRNA:CR44552, lncRNA:CR44556, lncRNA:CR44562, lncRNA:CR44564, lncRNA:CR44583, lncRNA:CR44585, lncRNA:CR44586, lncRNA:CR44588, lncRNA:CR44589, lncRNA:CR44595, lncRNA:CR44605, lncRNA:CR44608, lncRNA:CR44638, lncRNA:CR44641, lncRNA:CR44655, lncRNA:CR44667, lncRNA:CR44676, lncRNA:CR44677,
lncRNA:CR44679, lncRNA:CR44699, lncRNA:CR44713, lncRNA:CR44714, lncRNA:CR44716, lncRNA:CR44717, lncRNA:CR44721, lncRNA:CR44723, lncRNA:CR44727, lncRNA:CR44732, lncRNA:CR44733, lncRNA:CR44740, lncRNA:CR44742, lncRNA:CR44743, lncRNA:CR44747, lncRNA:CR44748, lncRNA:CR44754, lncRNA:CR44758, lncRNA:CR44759, lncRNA:CR44760, lncRNA:CR44762, lncRNA:CR44763, lncRNA:CR44764, lncRNA:CR44766, lncRNA:CR44770,
lncRNA:CR44771, lncRNA:CR44773, lncRNA:CR44805, lncRNA:CR44814, lncRNA:CR44831, lncRNA:CR44842, lncRNA:CR44852, lncRNA:CR44855, lncRNA:CR44859, lncRNA:CR44867, lncRNA:CR44868, lncRNA:CR44895, lncRNA:CR44904, lncRNA:CR44933, lncRNA:CR44938, lncRNA:CR44945, lncRNA:CR44965, lncRNA:CR44966, lncRNA:CR44970, lncRNA:CR44971, lncRNA:CR44985, lncRNA:CR44991, lncRNA:CR44993, lncRNA:CR44994, lncRNA:CR44999,
lncRNA:CR45018, lncRNA:CR45036, lncRNA:CR45040, lncRNA:CR45054, lncRNA:CR45117, lncRNA:CR45118, lncRNA:CR45148, lncRNA:CR45158, lncRNA:CR45165, lncRNA:CR45168, lncRNA:CR45169, lncRNA:CR45183, lncRNA:CR45187, lncRNA:CR45196, lncRNA:CR45212, lncRNA:CR45217, lncRNA:CR45221, lncRNA:CR45229, lncRNA:CR45233, lncRNA:CR45234, lncRNA:CR45237, lncRNA:CR45251, lncRNA:CR45265, lncRNA:CR45266, lncRNA:CR45267,
lncRNA:CR45269, lncRNA:CR45277, lncRNA:CR45279, lncRNA:CR45293, lncRNA:CR45297, lncRNA:CR45298, lncRNA:CR45321, lncRNA:CR45324, lncRNA:CR45354, lncRNA:CR45355, lncRNA:CR45358, lncRNA:CR45359, lncRNA:CR45363, lncRNA:CR45364, lncRNA:CR45375, lncRNA:CR45378, lncRNA:CR45383, lncRNA:CR45393, lncRNA:CR45399, lncRNA:CR45400, lncRNA:CR45404, lncRNA:CR45415, lncRNA:CR45424, lncRNA:CR45425, lncRNA:CR45433,
lncRNA:CR45438, lncRNA:CR45447, lncRNA:CR45455, lncRNA:CR45463, lncRNA:CR45472, lncRNA:CR45530, lncRNA:CR45531, lncRNA:CR45552, lncRNA:CR45564, lncRNA:CR45568, lncRNA:CR45580, lncRNA:CR45582, lncRNA:CR45595, lncRNA:CR45609, lncRNA:CR45610, lncRNA:CR45618, lncRNA:CR45634, lncRNA:CR45637, lncRNA:CR45638, lncRNA:CR45639, lncRNA:CR45640, lncRNA:CR45643, lncRNA:CR45646, lncRNA:CR45650, lncRNA:CR45659,
lncRNA:CR45661, lncRNA:CR45668, lncRNA:CR45670, lncRNA:CR45681, lncRNA:CR45700, lncRNA:CR45717, lncRNA:CR45722, lncRNA:CR45737, lncRNA:CR45743, lncRNA:CR45754, lncRNA:CR45755, lncRNA:CR45758, lncRNA:CR45791, lncRNA:CR45793, lncRNA:CR45805, lncRNA:CR45808, lncRNA:CR45820, lncRNA:CR45823, lncRNA:CR45824, lncRNA:CR45826, lncRNA:CR45906, lncRNA:CR45914, lncRNA:CR45916, lncRNA:CR45919, lncRNA:CR45936,
lncRNA:CR45937, lncRNA:CR45938, lncRNA:CR45939, lncRNA:CR45962, lncRNA:CR45973, lncRNA:CR45975, lncRNA:CR45993, lncRNA:CR45994, lncRNA:CR45997, lncRNA:CR46006, lncRNA:CR46009, lncRNA:CR46031, lncRNA:CR46032, lncRNA:CR46035, lncRNA:CR46036, lncRNA:CR46056, lncRNA:CR46057, lncRNA:CR46075, lncRNA:CR46085, lncRNA:CR46090, lncRNA:CR46095, lncRNA:CR46102, lncRNA:CR46110, lncRNA:CR46122, lncRNA:CR46198,
lncRNA:CR46204, lncRNA:CR46206, lncRNA:CR46208, lncRNA:CR46214, lncRNA:CR46229, lncRNA:CR46237, lncRNA:CR46249, lncRNA:CR46257, lncRNA:CR46258, lncRNA:CR46336, lncRNA:CR46499, lncRNA:CRG, lncRNA:Hsromega, lncRNA:iab8, lncRNA:Irar, lncRNA:let7C, lncRNA:marge, lncRNA:noe, Lnpk, loaf, loco, loh, loj, lok, lola,
lolal, loqs, lost, Lpin, LpR1, LpR2, Lrch, LRP1, LRR, Lrr47, Lrrk, Lrt, Lsd-2, LSm1, Lsm10, Lsm11, Lsm12a, Lsp1gamma, Lst, lt, Ltn1, lush, lute, LysP, LysRS,
LysX, lz, m-cup, M6, M7BP, mab-21, mAcon2, Mad, Madm, mael, maf-S, Magi, mago, magu, mahj, mam, mamo, MAN1, Manf, Mapmodulin, mars, mas, mask, mats, Mau2,
Max, mbc, MBD-like, mbt, Mcad, Mccc1, Mccc2, Mcm10, Mcm2, Mcm5, Mco1, MCPH1, Mcr, Mct1, Mctp, Mdr49, mdu, Mec2, MED11, MED14, MED19, MED20, MED25, MED27, MED31,
MED6, MED7, Mef2, mEFTs, mEFTu1, Megf8, mei-P26, mei-S332, mei-W68, Meics, Mekk1, melt, Meltrin, Membrin, Men, Men-b, MEP-1, Mes2, MESK2, MESR3, MESR4, MESR6, MetRS-m, Mettl3, Mettl4,
Mettl5, mew, mfas, Mfe2, mfr, mfrn, MFS10, MFS14, MFS3, MFS9, Mgat2, Mgat3, Mgat4a, mgl, Mhc, Mhcl, mi, mia, mib1, mib2, Mic26-27, Mical, mid, mIF2, Miga,
milt, mim, mino, mio, mip120, miple2, mir-1009, mir-11182, mir-124, mir-14, mir-2283, mir-2489, mir-2493, mir-2496, mir-2497, mir-2501, mir-252, mir-275, mir-277, mir-279, mir-281-1, mir-282, mir-303, mir-305, mir-306,
mir-308, mir-34, mir-3642, mir-4912, mir-4940, mir-4949, mir-4953, mir-4955, mir-4957, mir-4962, mir-4968, mir-4974, mir-4977, mir-4978, mir-4980, mir-4983, mir-4985, mir-79, mir-8, mir-9374, mir-9375, mir-9377, mir-9384, mir-982, mir-986,
mir-995, mir-9c, Miro, mirr, Mitofilin, mkg-p, Mkk4, MKP-4, Mkp3, Mks1, mld, mldr, mle, mlt, MME1, Mmp1, Mmp2, Mms19, mmy, mnb, mnd, MnM, Mnn1, Mnr, Mnt,
Mob2, Mob3, Mob4, Moca-cyp, Mocs1, mod, mod(mdg4), modSP, Moe, mol, Mondo, moody, mor, Mov10, Mp, MP1, Mpc1, Mpcp2, Mpp6, Mppe, Mps1, Mpv17, mr, MrgBP, mri,
mrj, Mrm2, MRP, Mrp4, mRpL11, mRpL17, mRpL18, mRpL2, mRpL20, mRpL21, mRpL22, mRpL32, mRpL33, mRpL34, mRpL35, mRpL37, mRpL41, mRpL43, mRpL44, mRpL47, mRpL48, mRpL52, mRpL53, mRpL55, mRpS11,
mRpS14, mRpS16, mRpS17, mRpS21, mRpS22, mRpS26, mRpS31, mRpS6, mRpS7, mrt, Mrtf, mrva, msi, msk, msl-1, msl-3, msn, msopa, Msp300, mspo, msps, Msr-110, MsR1, MsR2, MsrA,
Mst33A, MTA1-like, Mtch, mtd, MTF-1, mtg, mtgo, mth, mthl1, mthl10, mthl14, mthl5, mthl9, Mtl, Mtmr6, MtnA, MtnB, mTor, Mtp, Mtpbeta, mts, mTTF, mub, muc, Muc68Ca,
mud, Mur2B, Mur89F, mura, mus201, mus304, mus312, Muted, Mvd, Mvk, Mvl, mwh, Mybbp1A, Myc, myd, Myd88, Myo10A, Myo31DF, Myo61F, MYPT-75D, mys, N, Naa15-16, Naa20A, Naa20B,
Naa40, Naa60, Naa80, NaCP60E, Nadk1a, Nadk1b, Nadk2, Naglu, nahoda, Nak, nanos, NANS, Nap1, NaPi-III, Naprt, Nasp, NAT1, Naxe, NC2alpha, Ncc69, ncd, Ncoa6, ND-13A, ND-20L, ND-23,
ND-75, ND-ASHI, ND-B14.5B, ND-B15, ND-B18, ND-MWFE, ND-SGDH, Ndf, neb, nebu, Nedd4, nej, Nelf-A, Nelf-E, nemy, neo, Nep2, nero, net, NetA, NetB, neur, Nf-YA, Nf-YB, Nf-YC,
NFAT, Nhe2, Nhe3, NimA, NimC4, NK7.1, NKAIN, nkd, NLaz, Nlp, nmd, Nmda1, Nmdar1, nmo, Nnf1a, Nnk, noc, noi, nolo, Non1, Non2, Nop17l, nop5, Nop56, Nop60B,
nopo, norpA, Nost, not, Not1, Notum, Np, Npc1a, Npc2a, Nph, Nplp1, Nrt, nrv1, nrv2, nrv3, Nrx-IV, Ns1, Ns2, NSD, Nsf2, nsl1, NT1, Nt5a, Nt5b, Nt5c,
Ntan1, Ntmt, NTPase, NtR, Nuak, nub, Nubp2, NUCB1, nudC, nudE, nuf, Nufip, Nulp1, numb, Nup154, Nup205, Nup35, Nup37, Nup44A, Nup50, Nup58, Nup75, Nup93-1, Nup98-96, nw,
Nxf3, nxf4, nyo, Oat, Oatp74D, Obp28a, Obp56i, Obp99b, obst-B, oc, ocm, Ocrl, Oda, odd, ogre, olf186-M, olf413, Oli, omd, ome, opa, Optix, Or43a, Or46a, Or92a,
Orai, orb2, Orc5, Orct2, Orp8, Os-C, osa, Oseg6, osi, Osi18, Osi19, Osi24, osp, osy, otk, otk2, otp, ova, ovo, OXA1L, oxt, oys, p, p130CAS, p23,
p38b, p47, P58IPK, P5CDh1, P5cr-2, pAbp, pad, Paics, pain, Pak, Pal1, pan, PAN2, PAN3, papi, PAPLA1, Papst2, par-1, par-6, park, pasi1, pasi2, Pat1, path, Patr-1,
Patronin, Patsas, Pax, pb, pbl, Pbp49, Pburs, Pc, PCB, pch2, PCID2, Pcif1, pcs, Pcyt1, Pdcd4, Pde11, Pde1c, Pde8, Pde9, pdgy, Pdk, Pdk1, pdm2, pdm3, Pdp,
Pdp1, pds5, Pdss2, Pdxk, PDZ-GEF, peb, PEK, pelo, pen-2, peng, Pep, Pepck1, Pepck2, pes, Pex1, Pex11c, Pex19, Pex3, Pez, Pfdn6, Pfrx, Pgam5, Pgant1, Pgant2, Pgant4,
Pgant5, Pgant7, Pgant9, PGAP1, Pgi, Pgk, Pglym78, Pgm1, PGRP-LA, PGRP-LF, PGRP-SD, ph-d, ph-p, Phae1, pHCl-1, PheRS-m, Phk-3, phr6-4, Phs, phyl, Pi3K21B, Pi4KIIalpha, Pi4KIIIalpha, pico, Piezo,
Pif1A, Pif1B, PIG-B, PIG-K, PIG-L, PIG-M, PIG-Q, PIG-V, PIG-Wb, pigeon, pigs, Pih1D1, pim, Pino, pins, pio, pirk, pit, pita, Pitslre, pk, PK1-R, Pka-C1, Pka-C3, Pka-R1,
Pka-R2, pkaap, Pkc53E, PKD, Pkn, Pli, pll, Plp, plu, plum, plx, Pmm2, Pngl, PNPase, pnr, pns, pnt, pnut, pod1, Pof, PolA2, PolD1, PolE1, PolE4, PolH,
PolI, polo, Polr1A, Polr1D, Polr1F, Polr2A, Polr2F, Polr2H, Polr2I, Polr2J, Polr3D, PolrMT, polybromo, PolZ1, PolZ2, Pomp, Pop2, Pop4, porin, Poxm, Poxn, Pp1-87B, Pp1alpha-96A, Pp2A-29B, Pp2B-14D,
Ppa, Ppcdc, PpD3, ppk, ppk17, ppk29, Ppn, PpN58A, pr, prage, Prat, Prat2, Prdm13, pre-mod(mdg4)-AA, pre-mod(mdg4)-AB, pre-mod(mdg4)-AD, pre-mod(mdg4)-AE, pre-mod(mdg4)-C, pre-mod(mdg4)-E, pre-mod(mdg4)-N, pre-mod(mdg4)-O, pre-mod(mdg4)-U, pre-mod(mdg4)-V, pre-mod(mdg4)-W, pre-mod(mdg4)-X,
pre-mod(mdg4)-Y, Prestin, primo-1, PRL-1, Proc, prod, promL, pros, Prosalpha3, Prosap, Prosbeta1, Prosbeta2, Prosbeta5, Prosbeta7, Prp16, Prp3, Prp38, Prp39, Prp4k, Prps, Prtl99C, prtp, Prx2, Prx5, Prx6c,
ps, Psa, Psc, Psf1, Psf3, Psi, psidin, psq, pst, ptc, Pten, PTP-ER, Ptp10D, Ptp4E, Ptp61F, Ptp99A, Ptpa, Ptpmeg2, Ptx1, Pu, puc, pug, pum, puml, Pur-alpha,
Pus1, Pus10, put, Pvf1, Pvf2, Pvf3, Pvr, pwn, px, pxb, PXo, pyd, pygo, PyK, Pym, pyr, pyx, pzg, QC, qin, qkr54B, qkr58E-1, qkr58E-3, qless, qsm,
r-l, r2d2, Rab14, Rab2, Rab23, Rab26, Rab30, Rab32, Rab39, Rab5, Rab7, Rab8, Rabex-5, RabGGTa, RabX1, Rac1, Rac2, Rack1, rad50, Rad60, Rae1, Raf, RAF2, RagC-D, Rala,
RalGPS, Ran, Ranbp21, RanBPM, RanGAP, Rap1, Rap2l, RapGAP1, ras, Ras64B, Ras85D, RasGAP1, raskol, Rassf, RASSF8, rau, raw, Rb97D, Rbbp5, Rbfox1, Rbp1, Rbp6, Rcc1, Rcd-1, Rcd5,
Rchy1, rdgA, rdgBbeta, Rdh1, rdo, rdx, reb, RecQ5, red, Ref2, REG, Reg-2, Reg-5, Regnase-1, regucalcin, Rel, rempA, Reph, Reps, REPTOR, REPTOR-BP, Ret, retm, retn, RfC38,
Rgk1, Rgl, rgn, rgr, Rh3, Rh4, Rh5, Rhau, rhea, rho, rho-6, rho-7, Rho1, RhoBTB, RhoGAP100F, RhoGAP15B, RhoGAP18B, RhoGAP19D, RhoGAP68F, RhoGAP71E, RhoGAP92B, RhoGAP93B, RhoGAPp190, RhoGEF3, RhoGEF64C,
RhoL, RhoU, rib, Ric, rictor, Rif1, Rim2, rin, ringer, RIOK2, Rip11, Ripalpha, rk, Rlb1, Rlip, Rm62, rn, RNASEK, RNaseMRP:RNA, RNaseZ, rngo, RnpS1, ro, robo1, robo2,
Roc2, rod, rogdi, roh, Rok, rols, Root, Rop, roq, Ror, rost, row, RPA1, Rpe, Rph, RpL11, RpL13, RpL13A, RpL14, RpL17, RpL18A, RpL19, RpL22, RpL23, RpL23A,
RpL24, RpL24-like, RpL26, RpL27A, RpL28, RpL30, RpL32, RpL34b, RpL36, RpL36A, RpL37-1, RpL37A, RpL39, RpL4, RpL41, RpL6, RpL7, RpL7-like, RpL8, RpL9, RpLP0, RpLP0-like, RpLP2, Rpn1, Rpn6,
Rpn8, Rpn9, Rpp14a, Rpp20, rpr, RpS10b, RpS11, RpS13, RpS14a, RpS15Aa, RpS15Ab, RpS16, RpS17, RpS18, RpS19a, RpS19b, RpS20, RpS21, RpS23, RpS25, RpS26, RpS27, RpS28a, RpS28b, RpS29,
RpS3, RpS30, RpS3A, RpS4, RpS5a, RpS5b, RpS7, RpS8, RpS9, Rpt3, Rpt4, Rpt5, Rrp40, Rrp45, Rrp5, Rrp6, Rs1, Rsbp15, Rsod, Rsph1, rst, rt, Rtc1, Rtca, Rtel1,
rtet, Rtf1, RtGEF, Rtnl1, rtv, ru, Rubicon, rudhira, rumi, run, rut, RYBP, RyR, S, S6k, S6KL, Sac1, sad, Saf-B, sala, salm, salr, Sam-S, SamDC, Samuel,
san, sano, Sans, Sap-r, Sap130, Sap47, Sar1, Sarm, sas, saturn, sax, Sb, sba, sbb, Sbds, sbm, sc, Sc2, SC35, sca, scaf, scaf6, SCaMC, Scamp, SCAP,
SCAR, scat, SCCRO3, SCCRO4, sced, scf, Scgalpha, Schip1, scny, SCOT, Scr, scra, scramb2, scrib, Scsalpha1, Scsalpha2, scyl, sd, Sdb, SdhA, SdhB, SdhC, sdk, Sdr, sds22,
sdt, se, sea, Sec13, Sec15, Sec16, Sec24CD, Sec61alpha, Sec61beta, Sec63, SecCl, SecS, sei, SelG, SelR, Sema1a, Sema1b, Sema2a, Sema2b, Sema5c, senju, Septin2, Ser, Serinc, sesB,
Sesn, Set, Set2, Set8, Setd3, Setx, SF1, SF2, Sf3a1, Sf3a2, Sf3b6, sff, sfl, Sfmbt, Sfp26Ad, Sfp53D, Sfxn1-3, Sfxn2, sgg, sgl, Sgt, Sh3beta, SH3PX1, Shab, Shawl,
Shc, shd, shep, shf, shg, Shmt, shn, shot, shrb, Shrm, shtd, shv, sicily, sick, side-IV, side-V, Sik3, sima, simj, Sin3A, sina, Sirt2, Sirt4, Sirup, siz,
Sk2, skd, Skel, SKIP, Skp2, SkpB, sktl, sky, sl, Slc45-1, SLC5A11, slgA, Slh, sli, Slik, slim, SLIRP1, SLIRP2, slmo, SLO2, slow, slp1, slp2, slv, slx1,
sm, smal, smash, SmB, SMC5, SmD3, SmE, smg, Smg5, Smg6, smid, smo, smp-30, Smr, Sms, SMSr, Smurf, Smyd3, Smyd4-3, Smyd4-4, SmydA-3, Snap29, sncRNA:157, sncRNA:158, sncRNA:204,
sncRNA:254, sncRNA:357, sncRNA:359, sncRNA:838, sncRNA:CR43701, SNF4Agamma, sni, snky, Snm1, Snoo, snoRNA:291, snoRNA:CD-24, snoRNA:CG31191-a, snoRNA:CG32479-b, snoRNA:CG43051-a, snoRNA:Dek-a, snoRNA:gcl-a, snoRNA:hts-a, snoRNA:lola-b, snoRNA:lola-c, snoRNA:lola-d, snoRNA:M, snoRNA:Me18S-A1576, snoRNA:Me18S-A425, snoRNA:Me18S-C1096,
snoRNA:Me18S-C1366, snoRNA:Me18S-C1831, snoRNA:Me18S-C1968, snoRNA:Me18S-C419, snoRNA:Me18S-G1620, snoRNA:Me28S-A1322, snoRNA:Me28S-A2113, snoRNA:Me28S-A2589a, snoRNA:Me28S-A774b, snoRNA:Me28S-A982a, snoRNA:Me28S-C2645a, snoRNA:Me28S-C2645b, snoRNA:Me28S-C2645c, snoRNA:Me28S-C3227a, snoRNA:Me28S-C3420a, snoRNA:Me28S-C788a, snoRNA:Me28S-C788b, snoRNA:Me28S-G2173, snoRNA:Me28S-G3081a, snoRNA:Me28S-G3113a, snoRNA:Me28S-G3113b, snoRNA:Me28S-G3253, snoRNA:Me28S-G3255a, snoRNA:Me28S-G980, snoRNA:Me28S-U2134a,
snoRNA:Me28S-U2134b, snoRNA:nop5-x16-a, snoRNA:Or-aca4, snoRNA:Or-aca5, snoRNA:Or-CD11a, snoRNA:Or-CD11b, snoRNA:Or-CD11c, snoRNA:Or-CD8, snoRNA:Psi18S-110, snoRNA:Psi18S-1275, snoRNA:Psi18S-1295, snoRNA:Psi18S-1377a, snoRNA:Psi18S-176, snoRNA:Psi18S-1820, snoRNA:Psi18S-301, snoRNA:Psi18S-525a, snoRNA:Psi18S-525b, snoRNA:Psi18S-525c, snoRNA:Psi18S-640a, snoRNA:Psi18S-996, snoRNA:Psi28S-1175a, snoRNA:Psi28S-1180, snoRNA:Psi28S-1232, snoRNA:Psi28S-2179, snoRNA:Psi28S-2442a,
snoRNA:Psi28S-2442b, snoRNA:Psi28S-2444, snoRNA:Psi28S-2566, snoRNA:Psi28S-2622, snoRNA:Psi28S-2626, snoRNA:Psi28S-2648, snoRNA:Psi28S-2949, snoRNA:Psi28S-2996, snoRNA:Psi28S-3186, snoRNA:Psi28S-3305a, snoRNA:Psi28S-3308, snoRNA:Psi28S-3327a, snoRNA:Psi28S-3327b, snoRNA:Psi28S-3405a, snoRNA:SC35-a, snoRNA:SC35-b, snoRNA:U14:30Ea, snoRNA:U14:30Eb, snoRNA:U3:54Ab, snoRNA:U3:9B, snoRNA:U49:66Da, snoRNA:U49:66Db, Snp, sNPF, Snr1,
Snrk, snRNA:7SKa, snRNA:LU, snRNA:U12, snRNA:U1:95Ca, snRNA:U4:39B, snRNA:U5:35D, snRNA:U6:96Aa, snRNP-U1-C, SNRPG, sns, snu, Snx16, Snx17, Snx27, Snx3, so, sob, Sobp, Socs16D, Socs36E, Sod3, sog, sol, solo,
soti, sotv, sowah, Sox100B, Sox102F, Sox14, Sox15, Sox21b, SoxN, Sp1, SP1173, sp3, spag, SPARC, spas, Spase22-23, Spc25, spd-2, SpdS, Spec2, spen, spg, SPH93, spi, spict,
spin, spir, spirit, Sply, spn-A, spn-B, Spn100A, Spn27A, Spn28B, Spn28Dc, Spn42Dd, Spn43Aa, Spn55B, Spn77Ba, Spn88Ea, Spn88Eb, SPoCk, spoon, SppL, Spps, Spred, spri, sprt, Sps1, Spt-I,
Spt20, Spt5, Spt7, spz, spz3, spz5, spz6, sqh, Sqor, sqz, sr, Sr-CIII, sra, Src42A, Src64B, SREBP, Srg3, srl, srp, Srp19, Srp54, Srp54k, Srp72, Srp9, SrpRalpha,
Srrm1, Sry-alpha, Sry-beta, Sry-delta, ss, Ssdp, Ssk, Ssl1, ssp2, ssp3, SsRbeta, sstn, St3, sta, Stacl, stai, Stam, stan, Stat92E, stau, stck, step, stet, stg, sti,
stmA, Strica, Strip, STUB1, stumps, stv, stwl, stx, sty, Su(dx), Su(H), su(Hw), Su(P), Su(Ste):CR42430, Su(Ste):CR42432, Su(Ste):CR45796, Su(Tpl), Su(var)2-10, Su(var)2-HP2, Su(var)3-3, su(w[a]), Su(z)2, subdued, Sulf1, Sumo,
superdeath, Sur, Sur-8, Surf6, sut1, sv, Svil, svp, sw, Swim, Swip-1, Sxl, Sym, Syn2, Synd, Syngr, Syp, Sys1, Syt14, Syx13, Syx1A, Syx6, T48, Tab2, tacc,
Taf1, Taf12L, TAF1B, TAF1C-like, Taf4, Taf6, Taf7, tai, Tailor, Tak1, tal-1A, tal-2A, tal-3A, tal-AA, Taldo, Tango10, Tango11, Tango14, Tango2, Tango5, Tango6, tank, tant, tapas, Tapdelta,
tara, Targ1, Targ2, Targ3, Tasp1, Taz, tbc, Tbc1d22, TBC1D23, Tbc1d8-9, Tbca, tbrd-3, Tctp, Tdg, Tdrd3, tea, Teh1, Teh2, Teh4, tei, Ten-a, Ten-m, Tep2, Tep4, Tes,
Tet, tey, TfAP-2, Tfb1, tfc, TfIIA-L, TfIIB, TfIIFalpha, TfIIFbeta, TfIIS, Tgi, Tgt, THADA, thetaTry, THG, tHMG1, thoc7, Thor, ThrRS, ths, thw, Tie, Tim10, Tim17a2, Tim8,
Timp, tin, Tina-1, tinc, tio, Tip60, tipE, Tis11, tj, tko, tkv, Tl, tld, Tlk, Tm1, TM4SF, Tmem18, Tmem214, TMEM216, Tmhs, tmod, Tmtc3, tna, tnc, Tnks,
Tnpo, Tnpo-SR, toc, tok, Toll-7, Tollo, Tom, Tom70, Top1, Top2, TotE, tou, tow, toy, TP53INP, Tpc1, Tpi, TppII, Tpr2, Tpst, Traf4, tral, TRAM, trbd, trbl,
trc, Trc8, Tre1, Treh, Tret1-1, Trf, Trf2, Trf4-1, trh, Trim9, trio, trk, Trl, Trm1, Trm7-32, Trm7-34, Trmt6, trn, tRNA:Ala-AGC-2-1, tRNA:Ala-AGC-2-11, tRNA:Ala-AGC-2-6, tRNA:Ala-AGC-2-7, tRNA:Ala-AGC-2-8, tRNA:Ala-CGC-1-1, tRNA:Ala-CGC-1-2,
tRNA:Ala-CGC-1-3, tRNA:Ala-TGC-1-1, tRNA:Ala-TGC-2-1, tRNA:Arg-ACG-1-1, tRNA:Arg-ACG-1-10, tRNA:Arg-ACG-1-3, tRNA:Arg-ACG-1-4, tRNA:Arg-ACG-1-5, tRNA:Arg-ACG-1-9, tRNA:Arg-CCT-1-2, tRNA:Arg-CCT-1-3, tRNA:Arg-TCG-1-1, tRNA:Arg-TCG-2-2, tRNA:Arg-TCG-2-3, tRNA:Arg-TCG-2-4, tRNA:Arg-TCT-1-1, tRNA:Asn-GTT-1-1, tRNA:Asn-GTT-1-10, tRNA:Asn-GTT-1-2, tRNA:Asn-GTT-1-3, tRNA:Asn-GTT-1-4, tRNA:Asn-GTT-1-5, tRNA:Asn-GTT-1-6, tRNA:Asn-GTT-1-7, tRNA:Asn-GTT-1-8,
tRNA:Asp-GTC-1-1, tRNA:Asp-GTC-1-11, tRNA:Asp-GTC-1-3, tRNA:Asp-GTC-1-4, tRNA:Asp-GTC-1-5, tRNA:Asp-GTC-2-1, tRNA:Asp-GTC-3-1, tRNA:Cys-GCA-1-2, tRNA:Cys-GCA-1-3, tRNA:Cys-GCA-3-1, tRNA:Gln-CTG-1-1, tRNA:Gln-CTG-2-2, tRNA:Gln-CTG-2-3, tRNA:Gln-CTG-2-5, tRNA:Gln-TTG-2-1, tRNA:Glu-CTC-3-1, tRNA:Glu-CTC-3-2, tRNA:Glu-CTC-3-3, tRNA:Glu-CTC-3-4, tRNA:Glu-CTC-3-5, tRNA:Glu-CTC-3-6, tRNA:Glu-CTC-3-7, tRNA:Glu-CTC-3-9, tRNA:Glu-CTC-6-1Psi, tRNA:Glu-TTC-1-4,
tRNA:Gly-GCC-1-1, tRNA:Gly-GCC-1-12, tRNA:Gly-GCC-1-13, tRNA:Gly-GCC-1-2, tRNA:Gly-GCC-1-3, tRNA:Gly-GCC-1-4, tRNA:Gly-GCC-1-5, tRNA:Gly-GCC-1-6, tRNA:Gly-GCC-1-7, tRNA:Gly-GCC-1-9, tRNA:Gly-GCC-2-1, tRNA:Gly-TCC-1-1, tRNA:Gly-TCC-1-2, tRNA:Gly-TCC-1-3, tRNA:Gly-TCC-1-4, tRNA:Gly-TCC-2-2, tRNA:His-GTG-1-1, tRNA:His-GTG-1-2, tRNA:His-GTG-1-3, tRNA:His-GTG-1-4, tRNA:His-GTG-2-1Psi, tRNA:Ile-AAT-1-1, tRNA:Ile-AAT-1-3, tRNA:Ile-AAT-1-4, tRNA:Ile-AAT-1-5,
tRNA:Ile-AAT-1-6, tRNA:Ile-AAT-1-7, tRNA:Ile-AAT-1-8, tRNA:Ile-AAT-1-9, tRNA:Ile-AAT-2-1Psi, tRNA:Ile-TAT-1-1, tRNA:Ile-TAT-1-2, tRNA:iMet-CAT-1-1, tRNA:iMet-CAT-1-2, tRNA:iMet-CAT-1-4, tRNA:iMet-CAT-1-5, tRNA:Leu-AAG-1-1, tRNA:Leu-AAG-1-3, tRNA:Leu-AAG-1-4, tRNA:Leu-CAA-1-1, tRNA:Leu-CAA-2-1, tRNA:Leu-CAA-2-3, tRNA:Leu-CAG-1-1, tRNA:Leu-CAG-1-2, tRNA:Leu-CAG-1-3, tRNA:Leu-CAG-1-4, tRNA:Leu-CAG-1-5, tRNA:Leu-CAG-1-6, tRNA:Leu-CAG-1-8, tRNA:Leu-TAA-2-1,
tRNA:Leu-TAA-4-1, tRNA:Leu-TAG-1-1, tRNA:Leu-TAG-1-2, tRNA:Lys-CTT-1-1, tRNA:Lys-CTT-1-11, tRNA:Lys-CTT-1-12, tRNA:Lys-CTT-1-4, tRNA:Lys-CTT-1-5, tRNA:Lys-TTT-1-1, tRNA:Met-CAT-1-1, tRNA:Met-CAT-1-2, tRNA:Met-CAT-1-4, tRNA:Met-CAT-2-1, tRNA:Phe-GAA-1-6, tRNA:Phe-GAA-1-7, tRNA:Pro-AGG-1-1, tRNA:Pro-AGG-1-2, tRNA:Pro-AGG-1-3, tRNA:Pro-AGG-1-4, tRNA:Pro-AGG-1-5, tRNA:Pro-AGG-1-6, tRNA:Pro-AGG-1-7, tRNA:Pro-CGG-1-1, tRNA:Pro-CGG-2-3, tRNA:Pro-CGG-3-1,
tRNA:Pro-TGG-1-1, tRNA:Pro-TGG-1-4, tRNA:Pro-TGG-1-5, tRNA:Ser-AGA-2-1, tRNA:Ser-AGA-2-2, tRNA:Ser-AGA-2-3, tRNA:Ser-AGA-2-4, tRNA:Ser-AGA-3-1, tRNA:Ser-AGA-3-2, tRNA:Ser-CGA-1-3, tRNA:Ser-CGA-1-4, tRNA:Ser-GCT-1-1, tRNA:Ser-GCT-2-1, tRNA:Ser-GCT-2-4, tRNA:Ser-GCT-2-5, tRNA:Ser-TGA-1-1, tRNA:Ser-TGA-2-1, tRNA:Thr-AGT-1-2, tRNA:Thr-AGT-1-4, tRNA:Thr-AGT-1-5, tRNA:Thr-AGT-1-6, tRNA:Thr-AGT-1-7, tRNA:Thr-AGT-2-1, tRNA:Thr-CGT-1-1, tRNA:Thr-CGT-1-2,
tRNA:Thr-CGT-1-3, tRNA:Thr-TGT-2-1, tRNA:Thr-TGT-2-2, tRNA:Thr-TGT-2-3, tRNA:Trp-CCA-2-2, tRNA:Trp-CCA-2-3, tRNA:Trp-CCA-2-4, tRNA:Trp-CCA-2-5, tRNA:Trp-CCA-2-6, tRNA:Tyr-GTA-1-4, tRNA:Tyr-GTA-1-7, tRNA:Tyr-GTA-1-8, tRNA:Val-AAC-2-1, tRNA:Val-AAC-2-2, tRNA:Val-AAC-2-3, tRNA:Val-AAC-2-4, tRNA:Val-CAC-2-2, tRNA:Val-CAC-2-4, tRNA:Val-CAC-2-5, tRNA:Val-CAC-2-6, tRNA:Val-TAC-1-1, tRNA:Val-TAC-1-2, trol, Trp1, Trpgamma,
Trpm, trr, trsn, Trxr1, TrxT, Try29F, Tsen15, Tsen34, Tsf2, tsh, tsl, Tsp, Tsp26A, Tsp33B, Tsp42Ed, Tsp42Ee, Tsp42Ef, Tsp47F, Tsp66E, Tsp74F, Tsp86D, Tsp96F, Tspo, tsr, Ttc19,
Ttd14, Tti1, ttk, TTLL12, TTLL4A, TTLL4B, TTLL5, ttm50, ttv, tty, tud, Tudor-SN, tun, tup, tutl, TwdlE, TwdlU, TwdlV, TwdlW, tweek, twi, twin, twr, tws, twz,
tyf, TyrRS, tzn, U4-U6-60K, Uba5, Ubc2, Ubc4, Ubc6, Ubc84D, UbcE2H, Ube4B, Ubi-p5E, Ubi-p63E, ubl, Ublcp1, Ubqn, udd, Ude, Uev1A, Ufc1, Ufd1, Ufl1, Ugalt, UGP, Ugt307A1,
Ugt316A1, Ugt317A1, Uhg1, Uhg2, Uhg4, Uhg5, Uhg8, uif, unc, unc-104, Unc-115a, unc-119, unc-4, unc-5, Unc-76, und, unk, unpg, Unr, UQCR-11L, UQCR-C1, UQCR-C2, UQCR-Q, Urm1, Uros1,
ush, usp, Usp1, Usp10, Usp12-46, Usp16-45, Usp2, Usp32, Usp39, Usp47, Usp5, Usp7, Usp8, Uxt, uzip, Vajk2, Vang, vari, vas, Vav, Vdup1, velo, VepD, ver, verm,
vers, vg, Vha100-2, Vha13, Vha16-1, Vha16-5, Vha26, Vha36-1, Vha55, Vha68-1, Vha68-2, VhaAC39-2, VhaM9.7-b, VhaM9.7-d, VhaPPA1-1, vib, vig, vig2, vimar, Vinc, vir-1, vkg, Vlet, vls, Vml,
vn, Vps13, Vps13D, Vps16A, Vps2, Vps20, Vps24, Vps28, Vps33B, Vps36, Vps39, Vps50, Vps60, Vps8, vri, Vrp1, vsg, Vsx1, Vsx2, Vta1, vvl, wake, wap, wapl, WASp,
wb, wbl, Wbp2, wcd, wcy, wda, wdb, wde, Wdfy2, wdn, wdp, Wdr37, Wdr62, Wdr92, wds, wech, wg, wgn, whd, wit, wkd, wls, wnd, Wnt4, Wnt5,
woc, wor, wrd, wrm1, wrm2, WRNexo, Wsck, wun, wun2, X11L, Xbp1, xit, XNP, Xpd, XRCC1, Xrcc2, Xrp1, yellow-f, yellow-g, yem, yin, yki, YME1L, yps, Ythdc1,
Ythdf, ytr, yuri, Z600, Zaf1, Zasp52, Zcchc7, zetaCOP, zf30C, zfh1, zfh2, Zif, Zip48C, Zip71B, Zip89B, Zip99C, Ziz, zld, ZnT41F, zormin, zpg, zuc, Zw
